triokinase activity
Caenorhabditis elegans, Gene Ontology annotations

Catalysis of the reaction: D-glyceraldehyde + ATP = D-glyceraldehyde 3-phosphate + ADP + 2 H+.

Identifier: GO:0050354
Parent terms: is a kinase activity; is a phosphotransferase activity, alcohol group as acceptor
Aspect: molecular function
Evidence codes: IEA electronic annotation

Genes annotated directly (1):
- W02H5.8 (Triokinase/FMN cyclase): enables, IEA
